microRNA set: Chpf
Species: Mus musculus
Database: miEAA, NPInter mature

microRNAs (2):
mmu-miR-503-3p, mmu-miR-673-3p
